Organism: Mus musculus
Source: miEAA, GO Annotations indirect mature

microRNAs (49):
mmu-miR-101a-3p mmu-miR-101b-3p mmu-miR-106a-5p mmu-miR-107-3p mmu-miR-1187 mmu-miR-1198-5p mmu-miR-129-1-3p mmu-miR-129-2-3p mmu-miR-129-5p mmu-miR-138-5p mmu-miR-144-3p mmu-miR-15a-5p mmu-miR-17-3p mmu-miR-1896 mmu-miR-199a-5p mmu-miR-1b-5p mmu-miR-20b-5p mmu-miR-210-3p mmu-miR-24-3p mmu-miR-297a-5p mmu-miR-297b-3p mmu-miR-297b-5p mmu-miR-297c-5p mmu-miR-3095-5p mmu-miR-31-5p
mmu-miR-3471 mmu-miR-381-3p mmu-miR-434-3p mmu-miR-466a-3p mmu-miR-466a-5p mmu-miR-466b-3p mmu-miR-466c-3p mmu-miR-466d-3p mmu-miR-466d-5p mmu-miR-466e-3p mmu-miR-466e-5p mmu-miR-466i-5p mmu-miR-466k mmu-miR-466l-5p mmu-miR-466m-3p mmu-miR-466o-3p mmu-miR-466p-3p mmu-miR-466p-5p mmu-miR-467g mmu-miR-5101 mmu-miR-511-3p mmu-miR-5119 mmu-miR-539-3p mmu-miR-541-5p

microRNA set: regulation of thymocyte apoptotic process (GO:0070243)
